# bub1

Organism: Homo sapiens
Source: Harmonizome dataset GeneRIF Biological Term Annotations
Set type: biological term
Association: gene-biological term associations from literature-supported statements describing functions of genes
Measurement: association by literature curation

BUB1 mitotic checkpoint serine/threonine kinase. This gene encodes a serine/threonine-protein kinase that play a central role in mitosis. The encoded protein functions in part by phosphorylating members of the mitotic checkpoint complex and activating the spindle checkpoint. This protein also plays a role in inhibiting the activation of the anaphase promoting complex/cyclosome. This protein may also function in the DNA damage response. Mutations in this gene have been associated with aneuploidy and several forms of cancer. Alternate splicing results in multiple transcript variants. [provided by RefSeq, Jul 2013] (NCBI Entrez Gene Database, 699)

Genes (17):
AURKA AURKB BUB1 BUB1B BUB3 CENPF CHEK1 IRAK1 KNL1 MAD2L1 PLK1 PPP2R2A PPP2R5D SGO1 SIRT1 TP53 TP73
